GO term: lymphocyte adhesion to endothelial cell of high endothelial venule
Species: Mus musculus
Database: Gene Ontology annotations
Description: The attachment of a lymphocyte to an endothelial cell of a high endothelial venule (HEV) via adhesion molecules. A HEV cell is an endothelial cell that is cuboidal, expresses leukocyte-specific receptors, and allows for passage of lymphocytes into bloodstream.
Identifier: GO:0036339
Synonyms: lymphocyte adhesion to HEV cell; lymphocyte adhesion to high endothelial venule
Parent terms: is a leukocyte adhesion to vascular endothelial cell
Aspect: biological process
Evidence codes: IMP mutant phenotype

Genes annotated directly (1):
- Ext1 (exostosin glycosyltransferase 1): acts upstream of or within, IMP (part of immune system process) PMID:21093315
